# negative regulation of interleukin-1 alpha production

Organism: Rattus norvegicus
Source: Gene Ontology annotations
Aspect: biological process
Evidence codes: IDA direct assay; ISO sequence orthology

Any process that stops, prevents, or reduces the frequency, rate, or extent of interleukin-1 alpha production.

Genes annotated directly (8):
- Cx3cl1 (C-X3-C motif chemokine ligand 1): involved in, IDA (happens during cellular response to lipopolysaccharide; occurs in microglial cell; part of negative regulation of microglial cell activation; happens during cellular response to lipopolysaccharide; occurs in glial cell) PMID:19627440
- Il1r2 (interleukin 1 receptor type 2): acts upstream of or within, ISO
- Mir142 (microRNA 142): acts upstream of, ISO
- Mir181a-1 (microRNA 181a-1): involved in, ISO
- Mir181a2 (microRNA 181a-2): involved in, ISO
- Mir181c (microRNA 181c): involved in, IDA (occurs in colon) PMID:31172560
- Ptger2 (prostaglandin E receptor 2): involved in, IDA PMID:15560120
- Ptger4 (prostaglandin E receptor 4): involved in, IDA PMID:15560120

Identifier: GO:0032690
Synonyms: down regulation of interleukin-1 alpha production; down-regulation of interleukin-1 alpha production; downregulation of interleukin-1 alpha production; negative regulation of IL-1 alpha production
Parent terms: is a regulation of interleukin-1 alpha production; is a negative regulation of interleukin-1 production
Regulates: negatively regulates interleukin-1 alpha production
